# antiviral innate immune response

Organism: Gallus gallus
Source: Gene Ontology annotations
Aspect: biological process
Evidence codes: IBA biological aspect of ancestor; IDA direct assay; IEA electronic annotation

A defense response against viruses mediated through an innate immune response. An innate immune response is mediated by germline encoded components that directly recognize components of potential pathogens.

Genes annotated directly (8):
- IFIH1 (interferon induced with helicase C domain 1): involved in, IBA; IEA
- OASL (2'-5'-oligoadenylate synthetase like): involved in, IBA
- DHX58 (DExH-box helicase 58): involved in, IBA
- IFNL3A (interferon lambda 3): involved in, IDA PMID:18593329
- INFG (interferon gamma): involved in, IDA PMID:18593329
- ZDHHC1 (zinc finger DHHC-type containing 1): involved in, IBA; IEA
- MORC4 (MORC family CW-type zinc finger 4): involved in, IBA; IEA
- IFNW1 (interferon omega 1): involved in, IDA PMID:18593329

Genes annotated directly: involved in, IEA (28):
PDE12, PBLD, TRIM35, TRIM25, SMARCA5, SENP7, CGAS, TRAF6, TMEM120A, USP20, ATAD3B, DHX15, TRIM14, UAP1, EIF2AK2, TRIM28, UBL7, TRIM32, TRIM8, USP44, OTUD4, KAT2A, TMEM173, MID2, MYO1F,
AKAP1, SERINC3, PHB2

Identifier: GO:0140374
Parent terms: is a innate immune response; is a defense response to virus
